CGS-19281A
Homo sapiens, Probes & Drugs

Targets (4):
- ADRA2A (adrenoceptor alpha 2A): biochemical pActivity 4.92
- ADRA2B (adrenoceptor alpha 2B): biochemical pActivity 4.92
- ADRA2C (adrenoceptor alpha 2C): biochemical pActivity 4.92
- PNMT (phenylethanolamine N-methyltransferase): biochemical pActivity 5.57
